Organism: Homo sapiens
Source: Enrichr library ChEA 2022
Set type: target genes near binding peaks of a transcription factor in ChIP experiments
Resource: https://maayanlab.cloud/chea3/

Genes (3383):
A2ML1 AAAS AANAT ABAT ABCA12 ABCA2 ABCA5 ABCB1 ABCB10 ABCB6 ABCB8 ABCC10 ABCC5 ABCD1 ABCD2 ABCF3 ABCG1 ABCG5 ABHD12 ABHD14A-ACY1 ABHD2 ABL1 ABLIM1 ABLIM2 ABR
ACACA ACACB ACADSB ACAP3 ACBD3 ACBD4 ACE ACER2 ACIN1 ACLY ACO2 ACOT11 ACOT7 ACSF2 ACSL3 ACSL6 ACTA1 ACTA2 ACTB ACTL6A ACTN2 ACTR3 ACVR1 ACVRL1 ADA2
ADAM11 ADAM17 ADAMTS3 ADAMTS4 ADAMTS9 ADAMTSL2 ADAP1 ADARB1 ADCK1 ADCY1 ADCY6 ADCY7 ADCYAP1R1 ADD1 ADD3 ADGRA2 ADGRA3 ADGRB2 ADGRB3 ADGRD1 ADGRD2 ADGRG1 ADGRL1 ADGRL2 ADK
ADNP ADORA2A ADPRHL1 ADRM1 ADSL ADSS2 AEN AFF1 AFF4 AFMID AGA AGAP3 AGBL4 AGBL5 AGK AGT AHCYL1 AHNAK AHNAK2 AHRR AK7 AKAP1 AKAP12 AKAP13 AKAP4
AKAP6 AKAP9 AKNA AKR1A1 AKR1D1 AKT1 AKTIP ALCAM ALDH3A1 ALDH3A2 ALDH7A1 ALDOA ALDOC ALG3 ALK ALKBH8 ALOX15B ALPK2 ALX1 AMOTL1 AMPD2 AMPD3 AMT AMZ1 AMZ2
ANAPC13 ANAPC16 ANG ANGPT2 ANGPTL6 ANK1 ANK2 ANK3 ANKDD1A ANKDD1B ANKEF1 ANKIB1 ANKMY1 ANKRD10 ANKRD13B ANKRD13D ANKRD18A ANKRD18B ANKRD2 ANKRD28 ANKRD44 ANKRD50 ANO1 ANO3 ANP32B
ANPEP ANTKMT ANTXR2 ANXA2 AOPEP AP1B1 AP2A2 AP2M1 AP4B1 AP5S1 APBA1 APBA2 APBB3 APC APIP APLP1 APLP2 APOB APOBEC3C APOBEC3D APOBEC3F APOC3 APOL1 APOL2 APRT
APTX AQP1 AQP10 AQP2 AQP3 AQP6 ARAP1 ARAP3 ARC ARF6 ARFGAP3 ARFGEF1 ARFGEF2 ARG2 ARHGAP11A ARHGAP11B ARHGAP12 ARHGAP22 ARHGAP23 ARHGAP24 ARHGAP31 ARHGAP39 ARHGAP4 ARHGAP40 ARHGDIA
ARHGDIB ARHGEF1 ARHGEF10 ARHGEF10L ARHGEF12 ARHGEF17 ARHGEF19 ARHGEF25 ARHGEF28 ARHGEF3 ARHGEF7 ARID1A ARID2 ARID3B ARID4A ARID5B ARL13A ARL17A ARL4A ARMCX4 ARMCX6 ARNT ARPC2 ARPC3 ARRB1
ARRB2 ARRDC4 ARSF ARSG ARV1 ASAP1 ASB10 ASB2 ASB6 ASIC4 ASL ASNS ASPHD1 ASPN ASS1 ASXL2 ATF1 ATF3 ATF4 ATF6 ATF7IP ATG101 ATG12 ATG16L2 ATG4C
ATG5 ATIC ATOH7 ATP10D ATP11A ATP11C ATP13A1 ATP1A1 ATP1A3 ATP1B3 ATP23 ATP2B3 ATP2B4 ATP2C1 ATP5F1A ATP6V0A1 ATP6V1B1 ATP6V1B2 ATP8A1 ATP9A ATRAID ATRX ATXN1 ATXN7 ATXN7L1
ATXN7L2 AURKAIP1 AVIL AVPI1 AVPR2 AXIN2 B3GALT2 B3GAT3 B3GLCT B3GNT4 B3GNT8 B4GALT2 B4GALT3 B4GALT4 BAD BAHCC1 BAIAP2 BAK1 BARD1 BARHL2 BAX BAZ2B BBS9 BCAN BCAR1
BCAR3 BCAS1 BCAS3 BCAT1 BCAT2 BCKDHA BCKDK BCL11A BCL2L13 BCL2L2-PABPN1 BCL7A BCL9 BCO2 BCOR BCR BDH1 BDKRB2 BDNF BEST1 BEST4 BFSP2 BHLHE40 BICC1 BICD1 BICDL1
BICRA BICRAL BID BIN1 BIRC6 BIRC7 BIVM BLCAP BLMH BMF BMP7 BMPR1A BMPR1B BMPR2 BMX BNC2 BOD1L2 BOLA1 BORCS7 BPI BRAT1 BRD2 BRD4 BRD7 BRICD5
BRIP1 BRK1 BRMS1L BRSK2 BSCL2 BSDC1 BSG BTBD10 BTBD2 BTG2 BZW2 C1GALT1 C1QB C1QTNF1 C1QTNF6 C2CD2L C5AR1 C6 C7 CAAP1 CAB39L CABCOCO1 CABIN1 CABLES1 CABLES2
CABP7 CACNA1B CACNA1D CACNA1G CACNA2D1 CACNA2D2 CACNA2D3 CACNA2D4 CACNB1 CACNB3 CACNG4 CADPS CALD1 CALHM2 CALM1 CAMK1G CAMK2A CAMK2G CAMKK1 CAMLG CAMSAP2 CAMTA1 CAPN14 CAPN5 CAPN6
CAPNS2 CAPRIN2 CAPS2 CARD10 CARD9 CARHSP1 CARS2 CARTPT CASD1 CASK CASP1 CASP4 CAST CASTOR1 CATSPERE CBFA2T2 CBFA2T3 CBFB CBLB CBX3 CBX4 CBX5 CBX6 CBX8 CC2D2A
CCBE1 CCDC134 CCDC136 CCDC159 CCDC174 CCDC177 CCDC183 CCDC3 CCDC33 CCDC34 CCDC57 CCDC6 CCDC68 CCDC69 CCDC88B CCDC88C CCDC89 CCDC9 CCDC9B CCL26 CCN4 CCNB1 CCNB3 CCND1 CCNDBP1
CCNL1 CCR10 CCSER1 CCSER2 CCZ1 CCZ1B CD200R1 CD248 CD276 CD36 CD46 CD47 CD63 CD72 CD81 CD83 CD9 CDC14A CDC14B CDC16 CDC25B CDC42BPA CDC42EP3 CDC42EP4 CDC5L
CDC7 CDCA7L CDH10 CDH12 CDH15 CDH2 CDH22 CDH24 CDH4 CDIPT CDK11A CDK15 CDK2AP1 CDK4 CDK5RAP2 CDK5RAP3 CDK6 CDKN1A CDON CDR2L CDRT4 CDV3 CDX1 CDYL CELF1
CELF3 CENPM CENPU CENPX CEP126 CEP131 CEP250 CEP350 CEP57L1 CEP85L CEP95 CEPT1 CERK CERS3 CETP CFAP20 CFC1 CFC1B CGGBP1 CGN CGREF1 CHAC1 CHCHD10 CHCHD6 CHD3
CHD5 CHD6 CHD7 CHD9 CHEK2 CHGA CHGB CHIT1 CHN1 CHRNA2 CHRNA3 CHRNA9 CHRNB4 CHST12 CHST15 CHST8 CHSY1 CIB1 CIB4 CIMIP2C CISD3 CITED1 CKMT1A CKMT1B CLASP1
CLASP2 CLCN3 CLCN5 CLCN6 CLCNKA CLDN11 CLDN12 CLDN15 CLDN22 CLDN25 CLDN5 CLDND2 CLEC11A CLGN CLIC4 CLIP2 CLIP4 CLK2 CLK3 CLMP CLN6 CLPB CLSPN CLSTN3 CLTC
CLU CLVS1 CMIP CMPK2 CMTM3 CNBP CNDP2 CNGA1 CNKSR2 CNOT10 CNOT12 CNOT7 CNOT8 CNRIP1 CNTLN CNTN1 CNTN4 CNTNAP4 COG6 COL10A1 COL11A1 COL11A2 COL24A1 COL25A1 COL7A1
COL9A3 COLEC11 COLEC12 COLGALT1 COLQ COMMD7 COMTD1 COPS6 COPS7B COQ10B COQ8A COQ8B CORO1A CORO1C CORO2A CORO2B COX17 COX20 COX4I2 COX6A1 COX6B2 COX7A2L COXFA4 COXFA4L2 CP
CPA1 CPA3 CPEB4 CPLANE1 CPLX2 CPLX3 CPNE2 CPNE4 CPNE7 CPNE8 CPSF1 CPZ CRABP2 CRB1 CREB1 CREB3L2 CREB5 CREBL2 CRELD1 CRHR1 CRIP2 CRISPLD1 CRKL CRMP1 CROCC
CROT CRPPA CRTAP CRTC1 CRTC2 CRY1 CRY2 CRYBB2 CRYGN CSDC2 CSGALNACT1 CSNK1E CSRNP1 CSRNP3 CSRP1 CSTF3 CTBP2 CTDSP2 CTDSPL CTNNAL1 CTSB CTSL CTSS CUBN CUEDC1
CUL1 CX3CL1 CXXC4 CYB561 CYB561D1 CYB5R1 CYGB CYP1B1 CYP20A1 CYP4B1 CYSTM1 CYTH3 CZIB DAB1 DAB2IP DACT1 DAD1 DAGLA DAP DBF4 DBH DBNDD1 DBNL DCAF10 DCAF11
DCAF4 DCAF7 DCK DCN DCP1B DCX DDAH1 DDC DDIT3 DDIT4 DDR2 DDX1 DDX17 DDX47 DDX59 DDX60L DEFB130A DEFB136 DEGS1 DENND2B DENND3 DENND4B DENND5B DEPDC5 DEPP1
DESI2 DET1 DGAT1 DGAT2L6 DGCR6 DGCR6L DGKB DGKD DGKZ DGLUCY DHCR24 DHDDS DHFR2 DHRS3 DHTKD1 DIABLO DIAPH1 DIP2C DIPK1A DIPK1B DIPK2A DISC1 DIXDC1 DKC1 DKK1
DKK2 DKK4 DLC1 DLD DLEU7 DLG1 DLG2 DLG5 DLL3 DLX5 DLX6 DMD DMPK DMTF1 DMTN DNAAF3 DNAAF5 DNAH2 DNAH8 DNAJA1 DNAJA4 DNAJB2 DNAJB5 DNAJB8 DNAJC1
DNAJC12 DNAJC27 DNAJC3 DNASE1L1 DNASE2 DNLZ DNM1 DNM1L DNM3 DNMT1 DNMT3A DNPEP DOC2B DOCK10 DOCK11 DOCK4 DOCK5 DOCK7 DOCK9 DOK4 DOK7 DPF3 DPH5 DPP6 DPP9
DPY19L2 DPYD DPYS DPYSL2 DPYSL3 DPYSL5 DRC11 DRC8 DRD2 DRG1 DRGX DSCAML1 DST DSTN DSTYK DTX2 DTX3L DUOX1 DUSP1 DUSP10 DUSP26 DUSP28 DUSP3 DUSP4 DUSP5
DUSP6 DVL3 DYNC1H1 DYRK1B DYRK3 DYRK4 DYTN E2F1 E2F3 EAPP EBAG9 EBF1 EBF3 EBLN2 ECE1 ECHS1 ECI1 ECM2 ECSIT ECT2 EDIL3 EED EEF1A2 EEF1D EEF1G
EEF2K EEF2KMT EEPD1 EFCAB13 EFEMP2 EFNA1 EFNA5 EFNB2 EFNB3 EGFR EGR1 EHBP1 EHD1 EHD3 EIF1 EIF2AK1 EIF3A EIF3B EIF3D EIF4A3 EIF4EBP1 EIF4EBP3 EIF4G1 EIF4G3 EIF4H
ELANE ELAVL2 ELAVL4 ELF2 ELK3 ELK4 ELL ELMO1 ELN ELOF1 ELOVL1 ELOVL6 EMILIN1 EML1 EML3 EML6 ENAH ENC1 ENDOG ENG ENOX1 ENTPD2 ENTPD8 EP400 EPB41
EPB41L1 EPHA10 EPHB3 EPHX2 EPN1 EPN2 EPN3 EPOR EPRS1 EPS8L3 ERAP1 ERCC1 ERCC5 ERCC6 ERF ERGIC1 ERMARD ERV3-1 ESPN ESR2 ESRRB ESRRG ESYT1 ETAA1 ETFB
ETFBKMT ETS2 ETV1 ETV5 EVA1B EVL EVPL EVPLL EXD2 EXOC4 EXOC6 EXOC8 EXOSC8 EXT1 EYA1 EYS EZH2 F7 F8 FA2H FAAP100 FAAP20 FADS1 FADS2 FAIM2
FAM107A FAM110D FAM114A1 FAM131A FAM133A FAM133B FAM135B FAM13A FAM13C FAM149A FAM161A FAM162A FAM162B FAM163A FAM163B FAM167A FAM171B FAM174B FAM178B FAM184A FAM193A FAM20C FAM217B FAM219A FAM227B
FAM25A FAM3A FAM3C FAM43A FAM47E FAM47E-STBD1 FAM89A FANCC FANK1 FASTK FAT2 FAXC FBF1 FBH1 FBLIM1 FBLL1 FBLN2 FBXL12 FBXO10 FBXO15 FBXO22 FBXO31 FBXO47 FBXW7 FCER1A
FCN1 FDPS FDX2 FERMT2 FEV FFAR2 FFAR3 FGD2 FGD4 FGF1 FGF13 FGF19 FGF7 FGL1 FHAD1 FHL2 FHOD1 FIBP FIGN FILIP1L FKBP10 FKBP5 FKBP9 FLNC FLOT1
FLRT1 FLRT3 FLT1 FMN1 FMNL1 FMNL3 FMO1 FN1 FNBP1 FNDC3A FNDC3B FNDC5 FOSL2 FOXN2 FOXN4 FOXO3 FOXP1 FOXRED2 FPGT-TNNI3K FRAS1 FRMD3 FRMD4B FRMD5 FRMD6 FRMD7
FRYL FRZB FSCN1 FSIP1 FSTL3 FUBP1 FUT1 FYN FZD2 FZR1 G6PC3 GAA GAB2 GABARAPL2 GABPB1 GABRP GADD45A GADD45G GALNS GALNT11 GALNT13 GALNT14 GALNT15 GALNT2 GALNT6
GALNTL5 GALR1 GANC GAPDH GAPVD1 GARNL3 GAS6 GAST GATA2 GATA4 GATAD1 GATAD2B GATB GBP4 GBP6 GCAT GCFC2 GCSAM GDNF GEMIN8 GET4 GFER GFOD1 GFRA3 GGA1
GGACT GGT1 GGT5 GHRH GIPR GJA10 GJC2 GJC3 GK5 GLB1 GLB1L GLCCI1 GLRA1 GLRX GLS GLUL GLYATL2 GMEB2 GMIP GMPPA GNAI1 GNAI2 GNAQ GNAS GNB2
GNG12 GNG2 GNLY GOLGA5 GOLGA8A GOLGA8B GOLIM4 GOLPH3L GOT1L1 GP9 GPAM GPBAR1 GPER1 GPIHBP1 GPM6A GPM6B GPR146 GPR148 GPR15 GPR19 GPR22 GPR26 GPR37L1 GPR83 GPRC5A
GPRC5B GPRC5C GPRIN3 GPSM1 GPSM3 GPT GPT2 GPX1 GRAMD1B GRAP2 GRHL3 GRHPR GRID1 GRID2 GRIK3 GRIK4 GRIK5 GRIN2D GRK3 GRK5 GRK6 GRM8 GRN GRSF1 GRWD1
GSE1 GSK3B GSTA4 GSTP1 GTF2A1 GTF2IRD1 GTF2IRD2 GTF2IRD2B GTPBP1 GUCY1A1 GUK1 GULP1 H1-0 H1-2 H2AC19 H2AC4 H2AC7 H2BC13 H3C2 H4C11 H4C12 H4C14 H4C2 H4C3 H4C4
H4C5 H4C9 HABP2 HABP4 HACE1 HAGHL HAND1 HAO1 HAPLN1 HAUS7 HCN1 HCN2 HCN3 HDAC10 HDAC11 HDAC4 HDAC7 HDAC9 HDGF HDX HEATR4 HEBP2 HEMK1 HERPUD1 HES1
HEXA HEXB HEXIM1 HEXIM2 HEY1 HEYL HGD HHAT HHIPL2 HIC2 HID1 HIF1A HIF3A HIGD1C HILPDA HINT2 HIPK1 HIVEP3 HK1 HMBOX1 HMGA1 HMGCL HMGCR HMGN4 HMOX2
HNF4A HNMT HNRNPD HNRNPF HNRNPL HNRNPLL HNRNPR HNRNPU HOGA1 HOOK2 HOXC4 HOXC6 HOXD11 HOXD12 HOXD13 HOXD8 HPCAL1 HPF1 HPS1 HPS3 HPS4 HRH3 HS3ST4 HS3ST5 HSD17B1
HSD17B10 HSD17B11 HSD17B7 HSDL2 HSP90AB1 HSPA13 HSPA1B HSPA9 HSPB1 HSPB6 HTR1F HTR2B HTR3B HTR4 IBA57 IBTK ICA1 ICAM2 ICE2 ID1 ID2 ID3 IDI1 IDS IER2
IFFO1 IFNGR1 IFT122 IFT57 IFT70B IGDCC3 IGDCC4 IGF2 IGF2BP3 IGFBP4 IGFBP5 IGFBPL1 IGFLR1 IGFN1 IGSF3 IGSF9B IL11 IL11RA IL12RB1 IL13 IL16 IL17RD IL19 IL2RG IL4I1
IL7 IMPACT INF2 INHA INHBE INKA1 INKA2 INO80 INPP5F INPP5J INSIG1 INSM2 INSRR IP6K3 IPMK IQCE IQCF6 IQCJ-SCHIP1 IQSEC3 IRF1 IRF2 IRF2BP2 IRF2BPL IRF6 ISCU
ISL1 ISLR ISOC1 ISYNA1 ITGA9 ITGAD ITGAV ITGB5 ITGB6 ITGB8 ITIH4 ITM2B ITM2C ITPR1 ITPR2 ITSN2 JADE1 JAKMIP2 JAM2 JARID2 JDP2 JMJD1C JOSD1 JOSD2 JUN
JUNB JUP KANK4 KAT2B KAT7 KAZALD1 KAZN KBTBD7 KCNA2 KCNAB2 KCNB1 KCNC3 KCNC4 KCNG1 KCNH1 KCNH2 KCNH4 KCNH8 KCNIP1 KCNIP4 KCNJ12 KCNJ5 KCNJ6 KCNJ8 KCNJ9
KCNK15 KCNK2 KCNK3 KCNK6 KCNN2 KCNQ1 KCNQ2 KCNQ5 KCNT2 KCP KCTD15 KCTD2 KCTD7 KDM1A KDM2A KDM4B KDM4C KDM5B KDM6B KDM7A KEAP1 KHDC4 KHDRBS3 KHK KHSRP
KIAA0319 KIAA0825 KIAA1191 KIAA1217 KIAA1549 KIAA1614 KIAA1671 KIF16B KIF17 KIF1A KIF21A KIF26A KIF26B KIF5C KIF6 KIFAP3 KIFBP KIFC3 KIZ KLC1 KLF10 KLF13 KLF15 KLF16 KLF3
KLF6 KLF7 KLHDC7A KLHDC8B KLHL12 KLHL13 KLHL24 KLHL29 KLHL3 KLHL30 KLHL5 KLHL6 KLK15 KMT5A KPNB1 KRABD3 KREMEN2 KRT15 KRT19 KRT32 KRT8 KRT80 KRT81 KRT86 KRT9
KRTAP4-3 KSR1 L1CAM L3HYPDH LACC1 LACTB LAG3 LAMA5 LAMB1 LAMB3 LAMC1 LAMP5 LAMTOR2 LAPTM4A LAPTM5 LARGE1 LARGE2 LARP1B LARP4 LAX1 LAYN LBX2 LCN1 LCN15 LCNL1
LDAH LDB1 LDB2 LDB3 LDHA LDLR LDLRAD3 LEFTY1 LEO1 LFNG LGALS1 LGALS3BP LGI1 LGR6 LGSN LHX3 LIG4 LIMA1 LIMCH1 LIMD2 LIMK1 LIMK2 LINGO1 LINGO2 LINGO3
LIPA LIPT2 LITAF LIX1 LLGL2 LMBR1 LMBRD2 LMNA LMNB1 LMNTD1 LNP1 LNPEP LOC101059948 LOC728392 LOC728743 LOXHD1 LOXL1 LPAR5 LPGAT1 LPIN1 LPO LPP LRATD1 LRBA LRCH1
LRIF1 LRIG1 LRIG2 LRIT2 LRP1 LRRC10B LRRC15 LRRC2 LRRC34 LRRC37A3 LRRC3C LRRC43 LRRC4C LRRC71 LRRC72 LRRC73 LRRC74B LRRC75B LRRC8B LRRN2 LRRN3 LRRN4 LRRTM1 LRRTM2 LSM11
LSMEM1 LSP1 LSS LST1 LTBP3 LTBP4 LUC7L2 LUM LURAP1L LY6E LY6K LYL1 LYN LYPD6B LYSMD2 LYST LZTS1 LZTS2 MAB21L2 MAB21L4 MACF1 MAD2L1 MAFB MAFG MAFK
MAGED1 MAGI2 MAGI3 MAML3 MAMSTR MAN2A1 MAP2 MAP2K3 MAP2K4 MAP3K1 MAP3K13 MAP3K14 MAP3K3 MAP4 MAP4K4 MAP6 MAP7 MAPK10 MAPK13 MAPK7 MAPK8 MAPK8IP1 MAPK8IP2 MAPK9 MAPKAP1
MAPRE2 MARCHF10 MARCHF11 MARCKS MARVELD1 MASP2 MAST2 MAST4 MB MBD5 MBD6 MBIP MBNL2 MBNL3 MBOAT7 MC1R MC4R MCAM MCC MCCC1 MCF2L MCL1 MCRIP2 MDC1 MDGA1
MDK MECOM MED12L MED14 MED15 MED16 MED26 MEF2D MEI1 MEIS2 MEIS3 MELTF MEMO1 METAP1D METAP2 METRNL METTL24 METTL27 METTL2A METTL8 MFAP2 MFAP4 MFN2 MFSD12 MFSD6
MGA MGAT4C MGP MGST2 MIB1 MICAL1 MICAL3 MICALL2 MID1 MID1IP1 MIDN MIEF1 MIEF2 MIER1 MIF MIGA2 MIIP MIS12 MITF MKNK2 MLC1 MLF2 MLH3 MLLT10 MLLT11
MLN MLXIP MLYCD MMAA MMP15 MMP2 MMRN2 MMS19 MNT MOB4 MON2 MOV10L1 MPC2 MPDZ MPG MPHOSPH6 MPP1 MPRIP MPV17 MPV17L2 MRC2 MREG MRGPRF MRPL17 MRPL24
MRPL28 MRPL33 MRPL34 MRPL38 MRPL40 MRPL48 MRPL58 MRRF MRTFA MRTFB MSANTD3 MSL2 MSL3 MSMO1 MSRB2 MSTN MSTO1 MTA1 MTA2 MTA3 MTCH1 MTCL1 MTERF2 MTFP1 MTFR1L
MTHFD1L MTHFD2 MTHFR MTMR11 MTMR3 MTMR4 MTOR MTSS2 MTUS1 MTX1 MUC4 MVB12B MXD1 MXI1 MXRA7 MXRA8 MYADM MYADML2 MYBL2 MYBPC2 MYBPH MYCBP2 MYEF2 MYH10 MYH9
MYLK MYLK4 MYNN MYO10 MYO15A MYO18B MYO1B MYO1C MYO3B MYO7A MYO7B MYOG MYORG MYPN MYRIP MYT1 MYT1L N4BP3 NAA60 NAA80 NAALAD2 NAB2 NACA NACAD NADK
NADK2 NAGA NAGLU NAGS NAV1 NAV2 NAXE NBEA NBEAL1 NBEAL2 NBL1 NBN NBPF1 NBPF15 NBPF9 NCALD NCAPG2 NCK2 NCKAP5L NCOA2 NCOA7 NCOR2 NCR2 NCS1 NDC1
NDRG1 NDRG2 NDRG4 NDST1 NDUFS2 NDUFV3 NECAB1 NECAB3 NEFL NEFM NEIL2 NEK2 NELFCD NELL1 NES NET1 NEU4 NEURL1 NEURL1B NF1 NFAM1 NFASC NFATC4 NFE2L1 NFE2L2
NFIA NFIB NFIC NFKB1 NFKBIA NFKBIB NFYB NHLH1 NHLRC4 NHSL3 NID1 NID2 NIPSNAP1 NKAIN1 NKX6-1 NLGN1 NLGN4X NLRC5 NMB NME2 NME3 NME4 NME7 NME9 NMNAT2
NNT NOC2L NOCT NOD2 NOL11 NOL3 NOL4 NOL4L NOS3 NOX4 NOX5 NOXA1 NPAS2 NPC1 NPC1L1 NPDC1 NPEPL1 NPEPPS NPFF NPHP1 NPPA NPR2 NPTXR NPY NR2F1
NR2F6 NR3C1 NR4A1 NR4A3 NRCAM NRDC NRG1 NRG2 NRG3 NRL NRM NRP1 NRP2 NRSN1 NRSN2 NRXN1 NSD2 NSF NSG2 NSMF NT5C2 NT5DC1 NT5DC2 NTMT1 NTN3
NTNG2 NTRK1 NTRK3 NUAK1 NUBP1 NUDT19 NUDT9 NUMA1 NUMB NUMBL NUP42 NXN NXPE3 NXPH1 NXPH4 NYAP1 NYAP2 OAS1 OAZ2 OBI1 OBP2A OBP2B OBSCN OBSL1 OCEL1
OCIAD1 ODC1 OGDH OGG1 OLFM3 OLFML3 OMA1 OMP OPRL1 OR2L13 OR6S1 ORAI1 ORAI3 ORMDL3 OSBP2 OSBPL1A OSBPL3 OSBPL5 OST4 OTOF OTOP1 OTUB1 OTUD5 OTUD7B OTULINL
OVOL3 OXCT1 OXR1 P2RX1 P2RX3 P2RX7 P2RY12 P2RY6 P3H4 P4HA2 PABPC1L PACRGL PACSIN2 PACSIN3 PAFAH2 PALLD PALMD PAM PAMR1 PANX2 PAPSS1 PAQR4 PAQR8 PARM1 PARP1
PARP16 PARP3 PATZ1 PAXIP1 PBLD PBX3 PC PCARE PCBD1 PCBD2 PCBP3 PCBP4 PCCA PCDH15 PCDH18 PCDH7 PCDHAC2 PCGF1 PCID2 PCK2 PCLO PCNT PCNX1 PCOLCE PCSK1
PCTP PCYOX1 PDCD1LG2 PDCD2 PDCD6 PDCL3 PDE11A PDE2A PDE3A PDE4A PDE4B PDE4D PDE4DIP PDE6B PDE7A PDE7B PDE8A PDE9A PDGFB PDGFRB PDIA4 PDIA5 PDIA6 PDK2 PDLIM4
PDPR PDXK PDXP PDZD2 PDZD7 PDZRN3 PEAR1 PEG10 PEMT PER1 PERM1 PES1 PEX2 PEX5 PFN1 PFN3 PGAM2 PGAP1 PGD PGF PGRMC2 PHACTR4 PHF19 PHF20 PHF21A
PHF6 PHGDH PHKA2 PHKG1 PHKG2 PHLDA1 PHLDB1 PHLDB3 PHOX2A PHOX2B PHTF1 PHTF2 PHYHIP PHYHIPL PI4KA PIAS1 PIAS3 PICALM PIEZO2 PIGS PIGV PIGW PIK3AP1 PIK3C2B PIK3R1
PIK3R3 PIKFYVE PILRA PIM3 PIP4K2B PIP4P1 PIP4P2 PISD PITPNC1 PJA1 PJA2 PKD1L2 PKD2L2 PKDCC PKIA PKM PKN1 PKNOX1 PLA2G6 PLA2R1 PLAC1 PLAGL2 PLAT PLB1 PLBD2
PLCB1 PLCB2 PLCB4 PLCD4 PLCH2 PLCL2 PLCXD2 PLD3 PLD5 PLD6 PLEC PLEKHA5 PLEKHA6 PLEKHA7 PLEKHD1 PLEKHG3 PLEKHG5 PLEKHH3 PLEKHM1 PLK3 PLOD2 PLPBP PLPP4 PLPPR4 PLPPR5
PLS1 PLS3 PLSCR5 PLXDC1 PLXNA1 PLXNA3 PLXNB2 PLXNB3 PLXNC1 PLXND1 PMEL PMVK PNCK PNMA2 PNN PNP PNPLA1 PNPLA7 PNPLA8 PODXL POGZ POLG POLL POLR1A POLR2H
POLR3E POLR3H POM121C POMZP3 PON1 PON2 POPDC2 POR POT1 POU2F1 POU4F1 POU6F1 PPARD PPARGC1A PPAT PPCDC PPDPF PPFIA2 PPFIA4 PPFIBP2 PPIF PPM1A PPM1D PPM1K PPM1L
PPM1M PPM1N PPP1CA PPP1CB PPP1R11 PPP1R12A PPP1R12B PPP1R15B PPP1R16A PPP1R18 PPP1R2 PPP1R3C PPP1R3D PPP1R3E PPP1R9B PPP2R1B PPP2R2B PPP2R5C PPP3CA PPP3CB PPP6R1 PPP6R2 PPP6R3 PPY PQBP1
PRAME PRCC PRCD PRDM8 PRELID2 PREX1 PRG2 PRKAA1 PRKAB2 PRKACB PRKAG2 PRKAG3 PRKAR1A PRKCE PRKCH PRKD2 PRL PRLR PRMT6 PROCR PRODH PROSER1 PROSER2 PROSER3 PROX1
PRPH PRPS2 PRR14 PRR14L PRR5 PRRT2 PRRT4 PRSS12 PRSS3 PRSS41 PRSS53 PRSS55 PRSS8 PRTFDC1 PRTG PRUNE2 PRXL2A PRXL2B PSAP PSAT1 PSCA PSD PSEN2 PSMB11 PSMC6
PSME3IP1 PSMG3 PSMG4 PTCH1 PTCHD4 PTGER1 PTGES PTGES3L PTGFR PTGIR PTH1R PTHLH PTK2 PTK6 PTMS PTP4A3 PTPA PTPDC1 PTPN12 PTPN13 PTPN6 PTPN7 PTPRA PTPRG PTPRH
PTPRN PTPRR PTRH1 PTS PUM1 PUM2 PURA PUSL1 PWWP2B PXN PXYLP1 PYCR2 PYGB PYGL PYGO1 PYROXD2 PYURF PYY QARS1 QDPR QPRT QTGAL RAB10 RAB11FIP1 RAB11FIP3
RAB26 RAB27A RAB27B RAB30 RAB33A RAB36 RAB37 RAB38 RAB42 RAB4B RAB7A RABEPK RABGAP1L RAC2 RAD23B RAD50 RAD51C RAD52 RAD9A RADIL RAI1 RAI14 RALA RALGAPB RALGDS
RALGPS1 RALY RAMP1 RANBP3 RANGAP1 RANGRF RAP1GAP RAPGEF1 RAPGEF2 RAPGEF3 RAPGEF4 RAPGEF5 RARA RARG RARS1 RASA3 RASD1 RASEF RASSF1 RASSF3 RBFOX1 RBFOX2 RBFOX3 RBM12 RBM15B
RBM18 RBM27 RBM45 RBMS1 RBMS3 RBP1 RBP3 RBPJ RCOR2 RCOR3 RCSD1 RD3 RDH5 RECQL5 RELN REP15 REPIN1 RERE RERG RESF1 RETREG3 REV3L REX1BD REXO2 RFESD
RFK RFLNA RFTN1 RFX3 RFX4 RFX7 RGMB RGS14 RGS16 RGS3 RGS4 RGS5 RGS7 RGS9 RHBDD1 RHBG RHOB RHOBTB1 RHOBTB2 RHOQ RHOU RIIAD1 RIMBP2 RIMS1 RIMS3
RIOK1 RIOK2 RIPOR3 RLN3 RMDN2 RMDN3 RNASE7 RNF11 RNF139 RNF14 RNF145 RNF167 RNF168 RNF169 RNF187 RNF19A RNF207 RNF213 RNF215 RNF216 RNF24 RNF41 RNF44 ROBO2 ROBO4
ROCK1 ROGDI ROPN1 ROPN1B ROR2 RP1L1 RPA3 RPH3A RPL10 RPL10A RPL12 RPN1 RPP25 RPP40 RPRD1B RPS19BP1 RPS27L RPS6KA2 RPS6KA4 RRAD RRM2B RRP7A RSL24D1 RSRC1 RSU1
RTBDN RTKN RTL1 RTL8B RTL9 RTN4R RUBCN RUFY3 RUFY4 RUNDC3A RUNX1T1 RUSC1 RUSC2 RWDD1 RXFP4 RXRA S100A11 S100A13 S100A16 S100A2 S100A3 S100A4 S100A6 S100P S100PBP
S1PR2 SACM1L SACS SAMD11 SAMD7 SAPCD2 SAR1A SARAF SARDH SARS1 SART3 SAXO4 SBDS SCAF1 SCAF11 SCAF4 SCAF8 SCAND1 SCARF1 SCARF2 SCCPDH SCD SCGN SCHIP1 SCLT1
SCML4 SCN1A SCN3B SCN7A SCN9A SCO2 SCPEP1 SCRN1 SCRT1 SCRT2 SCX SDC1 SDC2 SDCCAG8 SDE2 SDHAF1 SDK2 SEC13 SEC14L1 SEC14L6 SEC22A SEC24D SEC31A SEC31B SECISBP2L
SECTM1 SELENBP1 SELENOO SELENOW SELPLG SEMA3C SEMA3D SEMA4B SEMA5B SEMA6A SENP2 SEPHS1 SEPTIN11 SEPTIN12 SEPTIN6 SEPTIN7 SEPTIN9 SERINC5 SERPINB1 SERPINB8 SERPINE1 SERPINF1 SERPINF2 SERPING1 SERPINI1
SERTAD1 SERTAD3 SERTAD4 SESN1 SESN2 SETD5 SETD6 SETD7 SEZ6 SEZ6L SF3B2 SF3B4 SFXN2 SFXN3 SFXN4 SFXN5 SGCE SGIP1 SGK1 SGK2 SGPL1 SGSH SGSM3 SGTA SH2B2
SH2B3 SH2D3C SH2D4B SH2D6 SH3BP1 SH3BP2 SH3GLB2 SH3PXD2A SH3RF1 SH3TC1 SH3TC2 SHANK2 SHB SHC1 SHD SHF SHISA5 SHMT2 SHROOM3 SIAH2 SIAH3 SIDT2 SIK2 SIK3 SIL1
SIPA1L1 SIRAL2 SIRPA SIRT6 SIX2 SIX3 SKA2 SKIDA1 SKIL SKP2 SLA SLC10A4 SLC11A2 SLC12A3 SLC12A4 SLC12A8 SLC13A3 SLC15A4 SLC16A1 SLC16A2 SLC16A3 SLC16A7 SLC17A2 SLC17A7 SLC17A9
SLC18A1 SLC18A3 SLC19A2 SLC1A3 SLC1A4 SLC1A5 SLC1A7 SLC20A2 SLC22A4 SLC22A7 SLC22A8 SLC24A1 SLC25A10 SLC25A12 SLC25A13 SLC25A19 SLC25A28 SLC25A32 SLC25A34 SLC25A36 SLC25A4 SLC25A42 SLC25A45 SLC25A51 SLC26A11
SLC26A5 SLC27A1 SLC29A1 SLC29A2 SLC2A11 SLC2A2 SLC2A4RG SLC2A6 SLC30A7 SLC33A1 SLC34A3 SLC35D1 SLC35E2B SLC35E4 SLC35G2 SLC36A1 SLC37A3 SLC38A2 SLC39A10 SLC39A11 SLC39A13 SLC39A4 SLC41A3 SLC44A2 SLC45A3
SLC45A4 SLC4A2 SLC4A8 SLC51B SLC5A10 SLC6A12 SLC6A19 SLC6A2 SLC6A6 SLC6A8 SLC7A1 SLC7A14 SLC7A2 SLC7A4 SLC8A1 SLC9D1 SLIT3 SMAD1 SMAD6 SMAD9 SMARCB1 SMARCD2 SMC6 SMG5 SMG6
SMIM14 SMIM18 SMIM29 SMIM30 SMIM7 SMNDC1 SMOC1 SMPD3 SMPD4 SMTNL2 SMU1 SNAI1 SNAI2 SNAPC1 SNRNP35 SNRNP70 SNRPB SNRPN SNX11 SNX13 SNX22 SNX31 SNX4 SNX6 SNX7
SOAT1 SORBS2 SORBS3 SORL1 SOS1 SOX4 SOX5 SOX7 SP7 SPAG7 SPAG9 SPARC SPAST SPATA13 SPATA18 SPATA46 SPATC1 SPATS1 SPATS2L SPECC1 SPEG SPHK1 SPHK2 SPIN4 SPMAP2L
SPOCD1 SPOP SPPL3 SPRED2 SPRTN SPRY2 SPRY4 SPRYD4 SPSB4 SPTB SPTBN1 SPTBN4 SPTBN5 SPTSSB SPTY2D1 SPZ1 SQSTM1 SRCIN1 SREBF1 SREBF2 SRGAP1 SRGAP2 SRI SRP68 SRPK2
SRPK3 SRRD SRRM3 SRRM4 SRSF2 SRSF4 SS18 SS18L1 SSBP2 SSBP4 SSC5D SSH1 SSPN SST SSTR2 SSTR3 SSUH2 ST3GAL2 ST3GAL6 ST6GALNAC2 ST6GALNAC5 ST7 STAC STAG2 STAMBPL1
STARD10 STARD13 STARD4 STAT1 STAT3 STC1 STC2 STEAP3 STK11 STK17A STK25 STK36 STMN2 STMN3 STMP1 STN1 STOM STON2 STOX2 STPG4 STRA6 STRADA STRIP1 STX16 STX6
SUCNR1 SUCO SULF2 SULT1A1 SULT1A2 SULT1C4 SULT4A1 SUMO2 SUN1 SUPT4H1 SUSD1 SVEP1 SVIL SVOPL SWT1 SYBU SYN3 SYNE1 SYNGR1 SYNPO SYNPO2 SYNRG SYT15 SYT2 SYT4
SYT6 SYT7 SYT8 TACC2 TADA1 TAF13 TAF4 TAFA5 TAGLN2 TANC1 TAPBPL TARP TARS1 TAS2R20 TASOR TATDN2 TAX1BP1 TBATA TBC1D14 TBC1D16 TBC1D24 TBC1D31 TBC1D4 TBC1D9B TBCC
TBCE TBL1X TBL1XR1 TBL2 TBPL1 TBX2 TBX20 TBX3 TBX6 TBXAS1 TCAF1 TCEA2 TCEA3 TCEAL8 TCF12 TCF20 TCF4 TCIRG1 TDRD9 TDRKH TEAD3 TEAD4 TEF TERT TESK1
TET2 TEX19 TEX2 TEX44 TFAP2B TFAP4 TFB1M TFEB TGFB1I1 TGFBI TGFBR1 TGIF2 TGM1 TH THEM4 THEMIS THG1L THRAP3 THSD4 THSD7A THTPA THY1 TIGD3 TIGIT TIMM9
TIMP1 TIMP2 TINAGL1 TIPE1 TIPRL TJAP1 TK2 TLCD1 TLE1 TLE2 TLE3 TLE6 TLN2 TLR5 TLR7 TLX2 TM2D1 TM4SF4 TM6SF1 TMC6 TMCC1 TMCO1 TMED5 TMEFF2 TMEM100
TMEM106B TMEM108 TMEM119 TMEM120A TMEM127 TMEM130 TMEM131L TMEM132C TMEM132E TMEM141 TMEM14A TMEM151A TMEM161B TMEM17 TMEM178B TMEM18 TMEM190 TMEM201 TMEM204 TMEM205 TMEM232 TMEM237 TMEM239 TMEM38A TMEM45A
TMEM45B TMEM51 TMEM53 TMEM63C TMEM64 TMEM65 TMEM72 TMEM86B TMEM87B TMEM9 TMIE TMIGD2 TMOD1 TMT1A TMTC1 TMTC2 TMTC4 TMUB1 TMX4 TNF TNFAIP1 TNFAIP2 TNFRSF13C TNFRSF19 TNFRSF1B
TNFSF13B TNK2 TNNT2 TNPO1 TNR TNRC18 TNRC6C TNS1 TNS3 TOB1 TOB2 TOGARAM2 TOM1L1 TOP1 TOP2B TOR1A TOR1AIP1 TOX2 TP53AIP1 TP53BP1 TP53I11 TP53I3 TP73 TPCN1 TPM1
TPM4 TPPP TPRA1 TPRG1 TPRKB TPST1 TRA2B TRAF1 TRAF2 TRAF3IP2 TRAF4 TRAF5 TRAFD1 TRAM2 TRAPPC12 TRAPPC3L TRAPPC9 TRDMT1 TRERF1 TREX1 TRIB1 TRIB2 TRIB3 TRIL TRIM16
TRIM17 TRIM2 TRIM24 TRIM29 TRIM37 TRIM46 TRIM55 TRIM63 TRIM65 TRIM66 TRIM67 TRIM69 TRIM7 TRIM8 TRIML2 TRIO TRIOBP TRIP4 TRIQK TRNAU1AP TRPA1 TRPM1 TRPM3 TRPM4 TSC22D1
TSC22D4 TSEN2 TSHZ2 TSHZ3 TSKU TSPAN17 TSPAN18 TSPAN32 TSPAN8 TSPO TTC12 TTC13 TTC21B TTC39A TTC7A TTC8 TTC9B TTI2 TTLL1 TTYH3 TUB TUBA1A TUBA1C TUBB2B TUBB3
TUBB8 TUBE1 TUBG2 TULP2 TUSC3 TVP23B TVP23C TWF2 TWIST1 TXNDC15 TXNIP TXNRD1 TYRO3 TYSND1 UBA3 UBA5 UBA6 UBALD2 UBE2D4 UBE2Q1 UBE2T UBE3B UBIAD1 UBN1 UBQLN4
UBR3 UBR4 UBR5 UBTD2 UBTF UBXN10 UBXN2A UBXN7 UCHL1 UCHL3 UCHL5 UCKL1 UCP2 UFL1 UGDH UGP2 UGT2A1 ULK3 UMODL1 UNC119B UNC13D UNC5A UNC5C UNC80 UNCX
UPB1 UPP1 UPP2 URM1 USO1 USP13 USP22 USP31 USP32 USP36 USP42 USP48 USP53 USP7 USP9X USPL1 UTP18 VASH2 VASN VASP VAT1 VAV2 VDAC1 VEGFA VENTX
VEPH1 VEZF1 VGF VGLL1 VGLL4 VIP VOPP1 VPS13C VPS26C VPS35L VPS4B VPS54 VSNL1 VTCN1 VWA1 VWA5B1 VWA5B2 VWDE WASHC4 WASL WBP2NL WBP4 WDFY2 WDPCP WDR1
WDR20 WDR3 WDR35 WDR43 WDR74 WDR75 WDR81 WDR82 WDR86 WDR88 WDR90 WFIKKN1 WFIKKN2 WIPI2 WNK2 WNT10A WNT2B WNT5B WNT6 WNT7B WTAP XAF1 XPNPEP2 XPO6 XPOT
XPR1 XRCC2 XRCC5 XXYLT1 YAP1 YARS2 YPEL5 YTHDF1 YWHAE YWHAG ZACN ZBED11 ZBED4 ZBTB1 ZBTB18 ZBTB2 ZBTB20 ZBTB25 ZBTB38 ZBTB40 ZBTB43 ZBTB7B ZC2HC1C ZC3H12C ZC3H3
ZC3H6 ZC3H7B ZC3HAV1L ZCCHC24 ZDBF2 ZDHHC11 ZDHHC14 ZDHHC17 ZDHHC2 ZEB1 ZFAND3 ZFAND4 ZFHX2 ZFHX4 ZFP36L2 ZFP91 ZFX ZFYVE27 ZHX1 ZHX3 ZKSCAN2 ZMAT4 ZMIZ1 ZMIZ2 ZMYM2
ZMYM5 ZMYND8 ZNF124 ZNF136 ZNF138 ZNF140 ZNF148 ZNF184 ZNF205 ZNF217 ZNF219 ZNF235 ZNF248 ZNF25 ZNF251 ZNF254 ZNF26 ZNF267 ZNF280B ZNF282 ZNF283 ZNF286A ZNF318 ZNF320 ZNF324B
ZNF33B ZNF341 ZNF358 ZNF420 ZNF423 ZNF431 ZNF44 ZNF441 ZNF443 ZNF462 ZNF468 ZNF48 ZNF491 ZNF503 ZNF512 ZNF513 ZNF519 ZNF525 ZNF527 ZNF563 ZNF565 ZNF592 ZNF595 ZNF596 ZNF608
ZNF609 ZNF611 ZNF628 ZNF639 ZNF653 ZNF667 ZNF668 ZNF672 ZNF687 ZNF695 ZNF704 ZNF713 ZNF736 ZNF737 ZNF76 ZNF768 ZNF775 ZNF792 ZNF799 ZNF8 ZNF804A ZNF823 ZNF827 ZNF829 ZNF850
ZNF875 ZNF891 ZNRF2 ZSCAN2 ZSCAN5A ZSWIM7 ZXDB ZZZ3

Gene list: HAND2 30127528 ChIP-Seq KELLY Human Brain Neuroblastoma
Study: PMID:30127528
